Organism: Xenopus tropicalis
Source: Gene Ontology annotations
Aspect: molecular function
Evidence codes: IBA biological aspect of ancestor

Genes annotated directly (1):
- atg7 (autophagy related 7): enables, IBA

GO term: Atg8 activating enzyme activity
Catalysis of the activation of the small ubiquitin-related modifier APG8, through the formation of an ATP-dependent high-energy thiolester bond.
Identifier: GO:0019779
Synonyms: APG7
Parent terms: is a ubiquitin-like modifier activating enzyme activity
